Gene list: T Cell Pancreatic Islet Mouse
Species: Mus musculus
Database: Enrichr library CellMarker 2024
Set type: marker genes of a cell type
Resource: http://bio-bigdata.hrbmu.edu.cn/CellMarker/

Genes (12):
- Ccl5 (C-C motif chemokine ligand 5)
- Ccr7 (C-C motif chemokine receptor 7)
- Cd3e (CD3 antigen, epsilon polypeptide)
- Cd4 (CD4 antigen)
- Cd8a (CD8 subunit alpha)
- Foxp3 (forkhead box P3)
- Gzma (granzyme A)
- Ikzf2 (IKAROS family zinc finger 2)
- Lef1 (lymphoid enhancer binding factor 1)
- Pdcd1 (programmed cell death 1)
- Rorc (RAR-related orphan receptor gamma)
- Tigit (T cell immunoreceptor with Ig and ITIM domains)
